Gene set: Complex IV assembly
Species: Homo sapiens
Database: Harmonizome dataset Reactome Pathways 2024
Link: https://reactome.org/PathwayBrowser/#/R-HSA-9864848
Set type: pathway
Association: protein-pathway associations from curated pathways
Measurement: association by literature curation

Genes (45):
COX11, COX6A1, COX7B, COX20, HIGD2A, SCO1, CMC1, COX8A, COX6C, COX17, SMIM20, PET100, COX7A2L, SCO2, COX4I2, COA5, COX14, COX6A2, COA3, COA1, TMEM177, COX18, COQ10B, COX7C, COX6B1,
PET117, COX4I1, SURF1, COQ10A, COX19, COX5B, COX15, RAB5IF, COX16, COX5A, COX7A2, TMEM223, HIGD1A, COX8C, TIMM21, PNKD, COXFA4, COX7A1, COX6B2, TACO1
